Gene list: MP_ABNORMAL_ANTIGEN_PRESENTATION
Species: Mus musculus
Database: MSigDB 2026.2.Mm, Mammalian Phenotype Ontology
Description: aberration in the process by which by which an antigen-presenting cell expresses antigen (peptide or lipid) on its cell surface in association with an MHC protein complex
Exact source: MP:0001835

Members (74):
Clec9a, Sema4a, Fcgr3, Il13, Ighm, Ifng, Rag1, Cd74, Rab43, Fcgr1, Fcamr, H2-Ob, Tirap, Tpp2, Ccr6, Ctsd, Tapbp, Fcer1g, Was, Clec1a, Sting1, Rfx5, Il2, Syk, Il6st,
Ctss, Flt3l, Lyn, Tap2, Hsp90aa1, Stat1, Il10, Stat6, Psme2, Lilrb4a, Batf3, Map3k8, Flt3, Erap1, Prkdc, Pdcd1lg2, B2m, Tarm1, Apol7c, H2-Aa, Tnfrsf11b, Xcr1, Skap2, Relb, Ctse,
Nup98, Tnfsf4, Clec4d, Cd1d1, Il4, H2-Oa, H2-Ab1, Stat2, Ifih1, Tlr4, Marchf1, H2-DMa, Unc93b1, Csf2, Ciita, Siglech, Cd40lg, Cd68, Plpp6, Serpinb9, Tap1, Psmb8, Map4k1, Map3k14
